pseudopodium organization
Macaca mulatta, Gene Ontology annotations

A process that is carried out at the cellular level which results in the assembly, arrangement of constituent parts, or disassembly of a pseudopodium, a temporary protrusion or retractile process of a cell, associated with cellular movement.

Identifier: GO:0031268
Synonyms: pseudopodium organisation
Parent terms: is a plasma membrane bounded cell projection organization
Child terms with annotated genes: pseudopodium assembly (1)
Aspect: biological process
Evidence codes: IEA electronic annotation

Genes annotated directly (1):
- RAB25 (RAB25, member RAS oncogene family): involved in, IEA

Further genes annotated to more specific terms (1):
- SRGAP2 (SLIT-ROBO Rho GTPase activating protein 2)
